# polyhydramnios, megalencephaly, and symptomatic epilepsy

Organism: Drosophila melanogaster
Source: Alliance of Genome Resources disease annotations
Evidence codes: IEA electronic annotation

A syndrome characterized by polyhydramnios, distinctive craniofacial features, infantile-onset epilepsy, hypotonia, macrocephaly, and global developmental delay that has material basis in homozygous mutation in the STRADA gene on chromosome 17q23.3.

Associated genes (1):
- Stlk (Ste20-like kinase): implicated via orthology, IEA based on STRADA (Hsa)

Identifier: DOID:0070511
Synonyms: PMSE; PMSE syndrome; Pretzel syndrome
Parent terms: is a autosomal recessive disease; is a epilepsy; is a syndrome; is a polyhydramnios; is a Macrocephaly; is a Psychomotor Disorders
